Organism: Homo sapiens
Source: miEAA, GO Annotations indirect mature

microRNAs (1):
hsa-miR-122-5p

microRNA set: negative regulation of mitotic recombination (GO:0045950)
